Set: TG(24:1(15Z)/22:5(7Z,10Z,13Z,16Z,19Z)/22:4(7Z,10Z,13Z,16Z))
Species: Homo sapiens
Database: Harmonizome dataset HMDB Metabolites of Enzymes
Link: http://www.hmdb.ca/metabolites/HMDB52356
Set type: metabolite
Association: protein-metabolite associations by manual literature curation
Measurement: association by literature curation

Genes (34):
APOA1, APOA4, APOA5, APOB, APOC3, APOE, CD36, CEL, CES1, CETP, CPT1A, CPT1B, CPT2, DGAT1, DGAT2, LIPA, LIPC, LIPE, LIPF, LIPG, LPL, MGLL, MOGAT1, MOGAT2, MOGAT3,
MTTP, P4HB, PLB1, PNLIP, PNLIPRP1, PNLIPRP2, PNPLA3, PNPLA4, SLC27A1
